Organism: Mus musculus
Source: Gene Ontology annotations
Aspect: biological process
Evidence codes: ISO sequence orthology

Genes annotated directly (2):
- Rgs9 (regulator of G-protein signaling 9): involved in, ISO
- Park7 (Parkinson disease (autosomal recessive, early onset) 7): involved in, ISO

GO term: negative regulation of NMDA glutamate receptor activity
Any process that stops, prevents or reduces the frequency, rate or extent of NMDA glutamate receptor activity.
Identifier: GO:1904782
Synonyms: down regulation of N-methyl-D-aspartate selective glutamate receptor activity; down regulation of NMDA glutamate receptor activity; down regulation of NMDA receptor; down-regulation of N-methyl-D-aspartate selective glutamate receptor activity; down-regulation of NMDA glutamate receptor activity; down-regulation of NMDA receptor
Parent terms: is a negative regulation of ion transmembrane transporter activity; is a negative regulation of signaling receptor activity; is a regulation of NMDA receptor activity
